Organism: Homo sapiens
Source: Enrichr library Jensen DISEASES
Set type: genes associated with a disease
Resource: http://diseases.jensenlab.org/

Genes (13):
ADCY10, AGXT2, APRT, CLDN16, GPI, GRHPR, HAO1, HOGA1, OAT, PRODH, PRODH2, SLC34A3, SOS2

Set: Primary hyperoxaluria
